RNA-binding protein and cell line: PRPF8 K562 (part 2 of 2)
Species: Homo sapiens
Database: ENCODE eCLIP, as collected in the RBP Gene Set Collection v1.0
Content: genes whose RNA carries reproducible eCLIP peaks of the protein in the named cell line

Bound RNAs, continued:
NCOA1, NCOA3, NCOA6, NCOR1, NCOR2, NCR3LG1, NCSTN, NDC1, NDC80, NDE1, NDFIP1, NDFIP2, NDRG2, NDST2, NDUFA3, NDUFA5, NDUFA9, NDUFAF4, NDUFAF5, NDUFAF6, NDUFB8, NDUFS2, NDUFS3, NDUFS6, NDUFS7,
NDUFS8, NDUFV1, NDUFV2, NDUFV3, NECAB3, NECAP1, NECAP2, NEIL3, NEK1, NEK7, NELFA, NELFB, NELFCD, NELFE, NEMF, NET1, NETO2, NEURL4, NF1, NF2, NFAT5, NFATC2IP, NFE2, NFE2L2, NFIC,
NFKBIA, NFKBID, NFKBIL1, NFRKB, NFS1, NFX1, NFYC, NGLY1, NIBAN2, NICN1, NIFK, NIPA2, NIPBL, NIPSNAP2, NKRF, NKTR, NLRP1, NMD3, NME3, NME4, NME6, NMI, NMT1, NMT2, NMU,
NOB1, NOC2L, NOC3L, NOC4L, NOL10, NOL11, NOL3, NOL6, NOL7, NOL8, NOL9, NOLC1, NOM1, NONO, NOP14, NOP16, NOP2, NOP53, NOP56, NOP58, NOSTRIN, NOTUM, NOXA1, NPAT, NPC1,
NPEPPS, NPHP3-ACAD11, NPHP4, NPIPA1, NPIPB5, NPL, NPLOC4, NPM1, NPM3, NPRL2, NPRL3, NPTN, NQO2, NR1H2, NR2C1, NR2C2, NR3C1, NR6A1, NRAS, NRBF2, NRBP2, NRDC, NRGN, NSD1, NSD2,
NSD3, NSDHL, NSL1, NSMAF, NSMCE2, NSMF, NSUN2, NSUN5, NSUN5P1, NSUN5P2, NSUN6, NT5C3B, NT5DC2, NT5DC3, NTRK1, NUB1, NUCKS1, NUCLEOLIN, NUDC, NUDCD3, NUDT16L1, NUDT2, NUDT4, NUDT5, NUFIP2,
NUMA1, NUMB, NUP107, NUP133, NUP153, NUP155, NUP160, NUP188, NUP205, NUP210, NUP214, NUP35, NUP42, NUP43, NUP50, NUP58, NUP85, NUP88, NUP98, NUS1, NUSAP1, NVL, NXF1, OARD1, OAT,
OAZ1, OBSCN, OCIAD1, OCRL, ODC1, ODR4, OFD1, OGA, OGFOD1, OGFOD2, OGFR, OGG1, OGT, OPA1, OPLAH, ORC1, ORC2, ORC3, ORC4, ORC5, OS9, OSBP, OSBPL2, OSBPL8, OSBPL9,
OSER1, OSGEP, OSGIN2, OTUD4, OTUD5, OTUD6B, OVOL2, OXA1L, OXNAD1, OXSR1, P2RX4, P2RX6, P3H3, P4HA1, P4HA2, P4HB, PA2G4, PABPC1, PABPC4, PABPN1, PACS1, PAF1, PAFAH1B1, PAFAH1B2, PAICS,
PAIP1, PAK1IP1, PAK2, PAK4, PAM16, PAN2, PANK3, PANK4, PAPLN, PAPOLA, PAQR3, PARAIL, PARGP1, PARK7, PARN, PARP1, PARP3, PARP6, PARPBP, PATL1, PAXBP1, PAXIP1, PAXX, PBK, PBRM1,
PBX2, PCBP2, PCED1A, PCF11, PCGF2, PCGF3, PCID2, PCIF1, PCK2, PCM1, PCMT1, PCNA, PCNP, PCNT, PCNX3, PCSK4, PCSK7, PCSK9, PCYT1A, PCYT2, PDCD10, PDCD11, PDCD2L, PDCD4, PDCD5,
PDCD6IP, PDE3B, PDE4A, PDE4DIP, PDE7A, PDE8A, PDHA1, PDIA3, PDIA5, PDIA6, PDK1, PDLIM7, PDPR2P, PDS5A, PDSS1, PDXDC1, PEAK1, PEDS1-UBE2V1, PELI1, PELP1, PET100, PEX10, PEX16, PEX5, PFAS,
PFDN5, PFDN6, PFKFB2, PFKL, PFKP, PFN1, PGAM5, PGBD2, PGD, PGK1, PGM2, PGP, PGS1, PHACTR4, PHAF1, PHB2, PHC1, PHF1, PHF12, PHF19, PHF20, PHF21A, PHF5A, PHF7, PHIP,
PHKA2, PHKB, PHKG2, PHLDB1, PHPT1, PHRF1, PHTF2, PHYKPL, PI4KA, PIAS1, PIAS4, PIBF1, PICALM, PIDD1, PIEZO1, PIGG, PIGQ, PIGS, PIGU, PIH1D1, PIK3C2A, PIK3CB, PIK3CD, PIK3CG, PIK3R2,
PIKFYVE, PILRB, PIM1, PIM2, PIM3, PIP4K2A, PIP4P1, PIP5K1A, PIP5K1C, PISD, PITHD1, PITPNB, PITPNM2, PITRM1, PJA2, PKD1P3, PKM, PKMYT1, PKN1, PKN2, PKN3, PKP3, PLA2G12A, PLA2G4B, PLCB3,
PLCD1, PLCG1, PLEC, PLEKHA4, PLEKHB2, PLEKHG2, PLEKHG4, PLEKHH2, PLEKHJ1, PLEKHM2, PLIN3, PLK1, PLK3, PLK4, PLOD1, PLOD3, PLSCR1, PLXNA1, PLXNA3, PLXNB2, PMM2, PMPCA, PMPCB, PMS1, PMS2,
PMS2P3, PNISR, PNKP, PNMT, PNN, PNP, PNPLA2, PNPT1, POGZ, POLA1, POLA2, POLB, POLD1, POLD2, POLD3, POLDIP2, POLDIP3, POLE, POLE2, POLE3, POLG, POLG-DT, POLG2, POLH, POLN,
POLQ, POLR1A, POLR1B, POLR1C, POLR1E, POLR2A, POLR2B, POLR2C, POLR2E, POLR2H, POLR3A, POLR3D, POLR3E, POLRMT, POM121, POM121C, POMGNT1, POR, POT1, POTEE, POU2F1, PPA2, PPAN, PPAN-P2RY11, PPARGC1B,
PPDPF, PPFIA1, PPFIA3, PPIA, PPID, PPIF, PPIG, PPIH, PPIL2, PPIL4, PPIP5K2, PPME1, PPOX, PPP1CA, PPP1CB, PPP1CC, PPP1R10, PPP1R12A, PPP1R12C, PPP1R14B, PPP1R15A, PPP1R16A, PPP1R35, PPP1R37, PPP1R8,
PPP2CA, PPP2R1A, PPP2R2A, PPP2R3B, PPP2R5A, PPP2R5C, PPP2R5E, PPP3CB, PPP3CC, PPP3R1, PPP4C, PPP4R1, PPP4R2, PPP4R3A, PPP4R3B, PPP5C, PPP6R1, PPP6R3, PPRC1, PPT2, PPT2-EGFL8, PPTC7, PRAME, PRC1, PRDM10,
PRDX1, PRDX6, PREB, PRELID3A, PRELID3B, PREP, PREPL, PRG2, PRICKLE3, PRIM1, PRKAA1, PRKAB1, PRKAR2B, PRKCA, PRKCB, PRKCD, PRKD2, PRKDC, PRMT1, PRMT2, PRMT3, PRMT5, PRMT9, PROSER1, PROSER2-AS1,
PRP4K, PRPF19, PRPF3, PRPF31, PRPF38A, PRPF38B, PRPF39, PRPF40A, PRPF8, PRR12, PRR13, PRR14, PRR14L, PRRC2A, PRRC2B, PRRC2C, PRSS21, PSAP, PSD4, PSIP1, PSMA1, PSMA2, PSMA3, PSMA3-AS1, PSMA4,
PSMA5, PSMA6, PSMB1, PSMB10, PSMB2, PSMB4, PSMB7, PSMC2, PSMC3, PSMC3IP, PSMC5, PSMC6, PSMD1, PSMD11, PSMD13, PSMD14, PSMD2, PSMD3, PSMD4, PSMD5, PSMD7, PSMD8, PSMD9, PSME2, PSME3,
PSME4, PSPC1, PSRC1, PSTPIP2, PTAR1, PTBP1, PTBP2, PTBP3, PTCD3, PTCH2, PTDSS2, PTGES2, PTGES3, PTGES3L-AARSD1, PTK2, PTK2B, PTMA, PTOV1, PTP4A1, PTP4A2, PTPN1, PTPN11, PTPN12, PTPN18, PTPN2,
PTPN23, PTPN4, PTPN7, PTPRA, PTPRC, PTPRH, PTPRS, PTPRVP, PTS, PTTG1, PTTG1IP, PUM1, PUM2, PUM3, PURPL, PUS1, PUS7, PUSL1, PVT1, PWP2, PWWP2A, PWWP3A, PXMP2, PYCR2, PYGO2,
QARS1, QRSL1, QSOX2, QTGAL, QTRT1, R3HDM1, R3HDM4, RAB11A, RAB11B, RAB11FIP3, RAB12, RAB14, RAB18, RAB1A, RAB1B, RAB21, RAB24, RAB35, RAB3GAP1, RAB3GAP2, RAB40C, RAB4A, RAB4B-EGLN2, RAB5A, RAB5B,
RAB5IF, RAB7A, RABGAP1, RABGAP1L, RABGGTB, RABL6, RAC1, RAC2, RAC3, RACGAP1, RACK1, RAD21, RAD23A, RAD23B, RAD50, RAD51AP1, RAD51C, RAD51D, RAD54B, RAD54L, RAD9A, RAE1, RAF1, RALGAPB, RALGDS,
RALY, RAN, RANBP1, RANBP10, RANBP2, RANBP9, RANGAP1, RAP1A, RAP1B, RAP1GAP, RAP2C, RAPGEF2, RAPGEF6, RARS1, RARS2, RASA2, RASA3, RASGRP4, RASSF1, RASSF7, RAVER1, RB1CC1, RBAK, RBAK-RBAKDN, RBBP4,
RBBP5, RBBP6, RBBP7, RBFA, RBIS, RBL2, RBM10, RBM14-RBM4, RBM17, RBM18, RBM20, RBM23, RBM25, RBM26, RBM27, RBM28, RBM3, RBM33, RBM34, RBM38, RBM39, RBM4, RBM41, RBM42, RBM48,
RBM5, RBM6, RBM7, RBM8A, RBMX, RBMX2, RBSN, RC3H1, RC3H2, RCC1, RCC2, RCCD1, RCE1, RCL1, RCN2, RCOR1, RCOR3, RCSD1, RDH11, RDX, RECQL4, REEP4, REL, RELA, RELCH,
RELT, REPIN1, REPS1, RER1, RERE, RESF1, REST, RETREG2, RETREG3, REV1, REV3L, REX1BD, REXO1, REXO2, REXO4, REXO5, RFC1, RFC2, RFC3, RFC4, RFC5, RFESD, RFNG, RFWD3, RFXANK,
RGL2, RGS14, RHAG, RHEB, RHOBTB1, RHOBTB3, RHOC, RHOF, RHOT1, RHOT2, RHPN1, RIC1, RIC8A, RICTOR, RIF1, RILP, RIOK1, RIOK3, RLF, RMC1, RMND1, RMND5B, RN7SKP70, RNASET2, RNF114,
RNF115, RNF123, RNF126, RNF138, RNF145, RNF146, RNF166, RNF168, RNF185, RNF207, RNF213, RNF214, RNF215, RNF216, RNF220, RNF24, RNF34, RNF4, RNF40, RNF44, RNF5, RNF7, RNH1, RNPS1, RNU4-1,
RNU4-82P, RNU4ATAC, RNU5A-8P, RNU5B-1, RNU5D-1, RNU5E-1, RNU5E-4P, RNU5E-6P, RNU5F-1, RNU6-1, RNU6-1005P, RNU6-1077P, RNU6-12P, RNU6-13P, RNU6-16P, RNU6-19P, RNU6-2, RNU6-20P, RNU6-256P, RNU6-25P, RNU6-271P, RNU6-31P, RNU6-32P, RNU6-33P, RNU6-35P,
RNU6-36P, RNU6-378P, RNU6-39P, RNU6-3P, RNU6-42P, RNU6-434P, RNU6-45P, RNU6-46P, RNU6-48P, RNU6-4P, RNU6-637P, RNU6-647P, RNU6-6P, RNU6-7, RNU6-707P, RNU6-9, RNU6-98P, RNU6-999P, RNU6ATAC, RNU6ATAC31P, RNU6V, ROCK2, ROGDI, RP9, RPA1,
RPA2, RPAIN, RPAP2, RPAP3, RPF2, RPIA, RPL10, RPL10A, RPL11, RPL12, RPL13A, RPL14, RPL15, RPL17, RPL17-C18orf32, RPL18A, RPL19, RPL21, RPL22, RPL22L1, RPL23A, RPL24, RPL27A, RPL28, RPL29,
RPL3, RPL31, RPL32, RPL34, RPL35, RPL35A, RPL36, RPL36A, RPL36A-HNRNPH2, RPL36AL, RPL37, RPL37A, RPL38, RPL39, RPL4, RPL41, RPL5, RPL6, RPL7, RPL7A, RPL7L1, RPL8, RPL9, RPLP0, RPLP1,
RPN1, RPN2, RPRD1A, RPRD1B, RPRD2, RPS10, RPS10-NUDT3, RPS12, RPS13, RPS14, RPS15, RPS15A, RPS17, RPS19, RPS2, RPS20, RPS21, RPS23, RPS24, RPS25, RPS26, RPS27A, RPS3, RPS3A, RPS5,
RPS6, RPS6KA1, RPS6KA4, RPS6KB2, RPS6KC1, RPS7, RPS8, RPS9, RPSA, RRAGB, RRAGC, RRBP1, RREB1, RRM1, RRM2, RRM2B, RRP1, RRP12, RRP1B, RRP36, RRP7A, RRP9, RSBN1L, RSF1, RSKR,
RSL1D1, RSL24D1, RSPRY1, RSRC2, RSRP1, RTCA, RTCA-AS1, RTEL1, RTEL1-TNFRSF6B, RTL10, RTL8A, RTL8C, RTN3, RTN4, RTRAF, RUBCN, RUFY1, RUFY2, RUSC1, RUSF1, RUVBL2, RXRB, S100A13, S100PBP, SACK1A,
SACK1D, SACM1L, SAE1, SAFB, SAFB2, SAGE1, SAMD4B, SAMSN1, SAP25, SAP30BP, SAPCD1, SARNP, SARS1, SART1, SART3, SASS6, SAT1, SATB2, SBDSP1, SBF1, SBNO1, SBNO2, SCAF1, SCAF11, SCAF4,
SCAF8, SCAMP2, SCAP, SCARF1, SCD, SCFD1, SCLT1, SCLY, SCN9A, SCP2, SCRIB, SCRN2, SCYL1, SDAD1, SDCCAG8, SDE2, SDF2L1, SDF4, SDHB, SDHD, SDR39U1, SEC13, SEC14L1, SEC16A, SEC22C,
SEC31A, SEC61A1, SEC61B, SEC61G, SEC63, SECISBP2, SEH1L, SEL1L3, SELENBP1, SELENOI, SELENON, SELENOOLP, SELENOW, SEMA4B, SEMA4C, SEMA7A, SENP1, SENP3-EIF4A1, SENP5, SENP6, SENP7, SEPHS1, SEPTIN2, SEPTIN5, SEPTIN7,
SEPTIN8, SEPTIN9, SERBP1, SERHL2, SERINC3, SERP1, SERTAD3, SET, SETD1A, SETD1B, SETD2, SETD4, SETD5, SETD6, SETX, SF1, SF3A2, SF3A3, SF3B1, SF3B2, SF3B3, SF3B4, SFI1, SFMBT2, SFPQ,
SFSWAP, SFT2D1, SFT2D2, SFXN1, SFXN2, SFXN4, SGK1, SGMS1, SGO1, SGSM2, SGSM3, SGTA, SH3BP5, SH3GL1, SH3GLB1, SH3GLB2, SHC1, SHCBP1, SHLD1, SHMT2, SHPRH, SHROOM1, SHTN1, SIDT2, SIK3,
SIKE1, SIN3A, SIN3B, SINHCAF, SIRAL1, SIRAL2, SIRT1, SIRT7, SKIC2, SKIC3, SKIC8, SKP1, SKP2, SLBP, SLC11A2, SLC12A4, SLC12A7, SLC12A9, SLC16A1, SLC16A1-AS1, SLC19A2, SLC1A5, SLC20A1, SLC22A5, SLC25A10,
SLC25A13, SLC25A17, SLC25A19, SLC25A25, SLC25A28, SLC25A3, SLC25A36, SLC25A38, SLC25A39, SLC25A40, SLC25A5, SLC26A6, SLC29A1, SLC29A2, SLC2A1, SLC2A3, SLC2A4RG, SLC30A5, SLC30A6, SLC35B1, SLC35B3, SLC35B4, SLC35D1, SLC35E1, SLC35E2B,
SLC35F2, SLC35F5, SLC35H1, SLC36A1, SLC37A3, SLC37A4, SLC38A1, SLC38A10, SLC38A2, SLC38A5, SLC39A11, SLC39A4, SLC39A7, SLC3A2, SLC40A1, SLC43A1, SLC43A3, SLC44A4, SLC4A2, SLC50A1, SLC5A3, SLC5A6, SLC60A2, SLC66A1, SLC6A6,
SLC71A1, SLC75A1, SLC7A5, SLC7A6, SLC9A5, SLC9D1, SLK, SLMAP, SLTM, SLX1A, SLX1A-SULT1A3, SLX9, SMAD2, SMAD3, SMAD4, SMARCA4, SMARCAD1, SMARCC1, SMARCC2, SMARCD2, SMARCE1, SMC1A, SMC4, SMC6, SMCHD1,
SMG1, SMG1P1, SMG5, SMG7, SMIM7, SMNDC1, SMPD4, SMPD4BP, SMPD4P1, SMU1, SNAI1, SNAI3-AS1, SNAP23, SNAP29, SNAPC4, SNAPIN, SND1, SNHG1, SNHG11, SNHG12, SNHG15, SNHG16, SNHG17, SNHG20, SNHG26,
SNHG3, SNHG32, SNHG4, SNHG5, SNHG6, SNHG8, SNHG9, SNORA15, SNORA61, SNORA62, SNORA63B, SNORD12, SNORD14C, SNORD14D, SNORD18A, SNORD18C, SNORD19, SNORD19C, SNORD1A, SNORD22, SNORD26, SNORD34, SNORD36A, SNORD36B, SNORD42B,
SNORD5, SNORD58A, SNORD58C, SNORD61, SNORD70B, SNORD72, SNORD87, SNRNP200, SNRNP25, SNRNP40, SNRNP48, SNRNP70, SNRPA, SNRPA1, SNRPB, SNRPC, SNRPG, SNW1, SNX1, SNX14, SNX17, SNX5, SNX6, SNX9, SOCS7,
SON, SORT1, SOS1, SOX2-OT, SP140L, SP3, SPAG4, SPAG5, SPAG9, SPC25, SPEG, SPEN, SPG11, SPG7, SPHK1, SPOP, SPOUT1, SPPL2B, SPRTN, SPSB3, SPTA1, SPTBN2, SPTLC1, SPTLC2, SPTY2D1,
SQLE, SQSTM1, SRBD1, SRCAP, SRD5A1, SREBF1, SREBF2, SREK1, SRGAP2C, SRP14, SRP54, SRP68, SRP72, SRP9, SRPK1, SRPK2, SRPRA, SRRM1, SRRM2, SRRT, SRSF1, SRSF10, SRSF11, SRSF2, SRSF3,
SRSF4, SRSF5, SRSF6, SRSF7, SRSF9, SS18, SS18L1, SSB, SSBP1, SSBP3, SSBP4, SSH1, SSR1, SSR3, SSR4, SSRP1, SSX2IP, SSX3, ST3GAL2, ST7, ST8SIA6, STAG2, STAG3L4, STAG3L5P-PVRIG2P-PILRB, STAM,
STAMBP, STARD3, STARD3NL, STARD7, STARD8, STAT2, STAT3, STAT5A, STAT5B, STAT6, STAU1, STIL, STIM2, STING1, STIP1, STK11, STK17A, STK17B, STK24, STK25, STK26, STK3, STK38, STK4, STK40,
STMN1, STMP1, STON2, STRBP, STRIP1, STRIP2, STRN, STRN4, STT3A, STT3B, STUB1, STX12, STX16, STX16-NPEPL1, STX17, STX18, STX2, STX3, STX4, STX5, STX6, STX7, STXBP2, STXBP3, STXBP5,
SUCLG2, SUCO, SUDS3, SUGP2, SUGT1, SUGT1P4-STRA6LP-CCDC180, SUN1, SUN2, SUPT16H, SUPT20H, SUPT5H, SUPT6H, SUPT7L, SUPV3L1, SURF4, SURF6, SUSD1, SUV39H1, SUZ12, SYCP2L, SYK, SYMPK, SYNCRIP, SYNGAP1, SYNGR2,
SYNJ1, SYNJ2, SYNRG, SYPL1, SYVN1, SZT2, TAB2, TACC1, TACC3, TADA2A, TAF1, TAF11, TAF15, TAF1C, TAF1D, TAF4, TAF4B, TAF5L, TAF6L, TAF9, TAFAZZIN, TAL1, TALDO1, TAMM41, TANK,
TAOK2, TAOK3, TAP2, TAPT1, TARBP2, TARDBP, TARS1, TARS2, TASOR, TASOR2, TATDN1, TAX1BP1, TBC1D10B, TBC1D13, TBC1D14, TBC1D15, TBC1D22B, TBC1D23, TBC1D31, TBC1D5, TBC1D9B, TBCD, TBCE, TBCK, TBK1,
TBL1XR1, TBL2, TBL3, TBP, TBPL1, TBX1, TBX18, TCERG1, TCF12, TCF19, TCF25, TCF3, TCIRG1, TCP1, TCTA, TDG, TEAD1, TEAD2, TEAD3, TECR, TELO2, TENT2, TENT4A, TERF2, TERT,
TEX10, TEX2, TEX261, TFAM, TFB1M, TFB2M, TFDP2, TFG, TFPI, TFR2, TFRC, TGFBR1, TGIF1, TGIF2-RAB5IF, THAP12, THAP9-AS1, THBS3, THEM4, THOC1, THOC2, THOC6, THOP1, THRAP3, THUMPD2, THUMPD3,
THUMPD3-AS1, TIA1, TIAL1, TICRR, TIMCC, TIMELESS, TIMM17A, TIMM23B, TIMM23B-AGAP6, TIMM44, TIMM50, TIPARP, TJAP1, TJP2, TKT, TLCD1, TLCD4, TLCD4-RWDD3, TLE3, TLE5, TLK1, TLK2, TLN1, TM7SF3, TM9SF2,
TM9SF3, TMA16, TMA7, TMBIM1, TMBIM6, TMC6, TMC8, TMCO1, TMED4, TMED9, TMEM120B, TMEM126B, TMEM131L, TMEM135, TMEM138, TMEM141, TMEM14B, TMEM161A, TMEM161B-DT, TMEM175, TMEM181, TMEM183A, TMEM201, TMEM208, TMEM209,
TMEM214, TMEM219, TMEM222, TMEM234, TMEM242, TMEM245, TMEM259, TMEM33, TMEM38B, TMEM39A, TMEM39B, TMEM41A, TMEM41B, TMEM43, TMEM50B, TMEM59, TMEM62, TMEM63A, TMEM63B, TMEM87A, TMEM94, TMEM9B, TMOD1, TMPO, TMSB4X,
TMUB1, TMX2, TMX3, TNFAIP3, TNFRSF10B, TNFRSF12A, TNFRSF1B, TNFRSF8, TNIP1, TNIP2, TNKS, TNKS2, TNNI3, TNNT1, TNPO1, TNPO2, TNPO3, TNRC6A, TNRC6B, TOE1, TOMM40, TOMM40L, TOMM70, TONSL, TOP1,
TOP2A, TOP2B, TOP3B, TOP6BL, TOPBP1, TOR1A, TP53, TP53BP1, TP53BP2, TPCN1, TPI1, TPM3, TPP2, TPR, TPRA1, TPRKB, TPST2, TPT1, TPT1-AS1, TPTEP2-CSNK1E, TPX2, TRA2A, TRA2B, TRABD, TRADD,
TRAF2, TRAF3, TRAF4, TRAF7, TRAIP, TRAM1, TRAP1, TRAPPC10, TRAPPC11, TRAPPC12, TRAPPC14, TRAPPC3, TRAPPC6A, TRAPPC8, TRIM11, TRIM13, TRIM24, TRIM25, TRIM27, TRIM28, TRIM33, TRIM37, TRIM38, TRIM4, TRIM41,
TRIM65, TRIM66, TRIM73, TRIP10, TRIP12, TRIP13, TRIT1, TRMT1, TRMT11, TRMT13, TRMT2A, TRMU, TRNAU1AP, TRNT1, TROAP, TRPC4AP, TRPM4, TRPM7, TRRAP, TSC1, TSC2, TSC22D4, TSEN2, TSLIG1, TSN,
TSNAX, TSNAX-DISC1, TSPAN14, TSPAN32, TSR1, TTC13, TTC14, TTC17, TTC21B, TTC3, TTC38, TTC4, TTF2, TTI1, TTK, TTL, TTN-AS1, TUBA1B, TUBA1C, TUBB, TUBB2A, TUBB4B, TUBE1, TUBGCP2, TUBGCP3,
TUBGCP4, TUBGCP6, TUFM, TUT4, TWF1, TXLNA, TXNDC5, TXNIP, TXNL1, TXNRD1, TXNRD2, TYK2, TYMS, U2AF2, U2SURP, U6, UAP1, UBA1, UBA2, UBA6, UBAC1, UBALD2, UBAP2, UBAP2L, UBC,
UBE2A, UBE2B, UBE2D1, UBE2D2, UBE2D3, UBE2E1, UBE2E3, UBE2F, UBE2F-SCLY, UBE2G2, UBE2H, UBE2I, UBE2J1, UBE2J2, UBE2K, UBE2L3, UBE2M, UBE2N, UBE2Q1, UBE2Q2, UBE2R2, UBE2S, UBE2V1, UBE2Z, UBE3C,
UBE4A, UBE4B, UBL4A, UBLCP1, UBN1, UBN2, UBP1, UBQLN4, UBR2, UBR3, UBR4, UBR5, UBTF, UBXN1, UBXN11, UBXN4, UBXN6, UBXN7, UCHL5, UCK1, UCK2, UCKL1, UFD1, UFM1, UGCG,
UGGT1, UHRF2, UIMC1, ULK1, ULK3, UNC119, UNC119B, UNC13D, UNC45A, UNC93B1, UPF1, UPF2, UPF3A, UPF3B, UQCR11, UQCRB, UQCRC1, UQCRC2, UQCRH, URB1, URB2, URI1, UROS, USF1, USF2,
USP10, USP11, USP14, USP15, USP16, USP19, USP20, USP24, USP25, USP3, USP32, USP33, USP34, USP36, USP38, USP39, USP4, USP40, USP42, USP45, USP47, USP48, USP53, USP6NL, USP7,
USP8, USP9X, UTP11, UTP15, UTP18, UTP25, UTP6, UVSSA, UXS1, VAMP2, VAMP3, VAPA, VARS1, VARS2, VASP, VAV1, VCL, VCP, VCPKMT, VDAC1, VDAC2, VDAC3, VEGFA, VEGFB, VEZF1,
VILL, VIM, VIRMA, VMA21, VMP1, VOPP1, VPS13A, VPS13B, VPS13C, VPS13D, VPS26B, VPS26C, VPS28, VPS29, VPS33B, VPS36, VPS37A, VPS37C, VPS39, VPS41, VPS45, VPS52, VPS8, VRK2, VRK3,
VSIR, VWDE, WAC, WARS1, WARS2-AS1, WASF2, WASH9P, WASHC4, WASHC5, WASL, WBP11, WDHD1, WDR1, WDR11, WDR12, WDR26, WDR27, WDR3, WDR33, WDR36, WDR4, WDR43, WDR45B, WDR5, WDR59,
WDR62, WDR73, WDR74, WDR75, WDR77, WDR82, WDR91, WEE1, WIPI2, WIZ, WNK1, WRAP73, WRN, WRNIP1, WSB1, WTAP, XAB2, XBP1, XIST, XK, XPC, XPO1, XPO4, XPO5, XPO6,
XPO7, XPOT, XPR1, XRCC2, XRCC5, XRCC6, XRN1, XRRA1, XYLB, YARS1, YBX3, YDJC, YEATS2, YES1, YIF1A, YIF1B, YJU2B, YLPM1, YME1L1, YPEL3, YRDC, YTHDC1, YTHDC2, YTHDF1, YTHDF2,
YTHDF3, YWHAG, YWHAZ, YY1, YY1AP1, ZBED5, ZBED6, ZBTB11, ZBTB38, ZBTB40, ZBTB40-IT1, ZBTB41, ZBTB48, ZBTB7B, ZC3H11A, ZC3H15, ZC3H4, ZC3H7A, ZC3H7B, ZC3HAV1, ZC3HC1, ZCCHC7, ZCCHC8, ZDHHC14, ZDHHC18,
ZDHHC5, ZDHHC6, ZDHHC7, ZFAND1, ZFAND5, ZFAND6, ZFAS1, ZFC3H1, ZFP36L2, ZFP91, ZFP91-CNTF, ZFR, ZFX, ZFYVE27, ZFYVE28, ZHX1, ZHX1-C8orf76, ZKSCAN8, ZMIZ1, ZMIZ2, ZMPSTE24, ZMYM1, ZMYM2, ZMYM3, ZMYM4,
ZMYND19, ZMYND8, ZNF100, ZNF106, ZNF117, ZNF133, ZNF140, ZNF143, ZNF146, ZNF160, ZNF175, ZNF195, ZNF197, ZNF202, ZNF207, ZNF212, ZNF217, ZNF224, ZNF226, ZNF24, ZNF263, ZNF266, ZNF268, ZNF274, ZNF275,
ZNF276, ZNF282, ZNF292, ZNF300, ZNF316, ZNF317, ZNF318, ZNF320, ZNF326, ZNF331, ZNF335, ZNF354B, ZNF37BP, ZNF384, ZNF385A, ZNF410, ZNF420, ZNF441, ZNF445, ZNF451, ZNF484, ZNF496, ZNF511, ZNF511-PRAP1, ZNF512,
ZNF512B, ZNF514, ZNF518A, ZNF544, ZNF546, ZNF557, ZNF558, ZNF561, ZNF566, ZNF577, ZNF589, ZNF598, ZNF611, ZNF638, ZNF655, ZNF675, ZNF684, ZNF692, ZNF696, ZNF700, ZNF706, ZNF721, ZNF731P, ZNF74, ZNF746,
ZNF767P, ZNF768, ZNF770, ZNF775, ZNF780A, ZNF800, ZNF805, ZNF81, ZNF83, ZNF846, ZNFX1, ZNG1B, ZNRD2, ZPR1, ZRANB2, ZSWIM8, ZWILCH, ZYG11A, ZYG11B, ZYX, ZZZ3
